# pigment metabolic process involved in pigmentation

Organism: Mus musculus
Source: Gene Ontology annotations
Aspect: biological process
Evidence codes: IBA biological aspect of ancestor; IEA electronic annotation; IMP mutant phenotype; ISO sequence orthology

The chemical reactions and pathways involving a pigment, any general or particular coloring matter in living organisms, resulting in the deposition or aggregation of pigment in an organism, tissue or cell.

Genes annotated directly (2):
- Mfsd12 (major facilitator superfamily domain containing 12): involved in, IMP PMID:33208952; IBA; IEA; ISO
- Tbx2 (T-box 2): acts upstream of negative effect, IMP PMID:26971330

Further genes annotated to more specific terms (1):
- Grk3 (G protein-coupled receptor kinase 3)

Identifier: GO:0043474
Parent terms: is a pigment metabolic process; part of pigmentation
Child terms with annotated genes: pigment metabolic process involved in developmental pigmentation (1)
